# Sex hormone binding globulin measurement

Organism: Homo sapiens
Source: Enrichr library DisGeNET
Set type: genes associated with a disease
Resource: https://www.disgenet.org

Genes (9):
GCKR, BAIAP2L1, NR2F2-AS1, CD68, JMJD1C, SHBG, SLCO1B1, OSBPL1A, TP53
